Organism: Candida tropicalis MYA-3404
Source: Gene Ontology annotations
Aspect: biological process
Evidence codes: IEA electronic annotation

Genes annotated directly (3):
- CTRG_00358 (uncharacterized protein): acts upstream of or within, IEA
- RPN4 (stress-regulated transcription factor): acts upstream of or within, IEA
- SSZ1 (Ssz1p): acts upstream of or within, IEA

Further genes annotated to more specific terms (11):
- CDR4 (Cdr4p)
- CNT (Cntp)
- CTRG_00286 (pleiotropic drug resistance family ABC transporter)
- CTRG_02336 (multidrug resistance protein CDR1)
- CTRG_02606 (pleiotropic drug resistance family ABC transporter)
- CTRG_03204 (uncharacterized protein)
- CTRG_04985 (MFS transporter)
- FCY21 (purine-cytosine permease)
- MDR1 (Mdr1p)
- QDR1 (multidrug transporter)
- TPO4 (Tpo4p)

GO term: xenobiotic export from cell
The directed movement of a xenobiotic from a cell, into the extracellular region. A xenobiotic is a compound foreign to the organism exposed to it. It may be synthesized by another organism (like ampicilin) or it can be a synthetic chemical.
Identifier: GO:0046618
Parent terms: is a xenobiotic transport; is a transmembrane transport; is a export from cell
Child terms with annotated genes: xenobiotic detoxification by transmembrane export across the plasma membrane (11)
